Set: HHT1
Organism: Saccharomyces cerevisiae
Source: Enrichr library PPI Hub Proteins
Set type: proteins that physically interact with the named protein or belong to its complex
Resource: http://amp.pharm.mssm.edu/X2K

Genes (166):
EAF6, NPL6, YTA7, ISW1, CCT2, RCO1, STH1, SPT15, RRN5, MCM3, RVB2, ARP8, GCD11, IRR1, AFT1, SUS1, NAP1, MBP1, CCT7, HSC82, RRS1, RVB1, BRE1, RLF2, CCT4,
TCP1, JEM1, ACT1, HHT1, MTR4, ESF1, IOC3, IOC4, FOB1, HHF1, UTP7, RSC6, SET3, RAF1, NTO1, NGG1, INO80, RTT106, SUI2, UTP30, SSC1, REP1, CKA1, DJP1, KAP123,
TFC4, DNMT1, HOS2, RSC9, PFD1, ASF1, ARP9, POL30, TAF14, SCJ1, MGT1, MCM7, SWC4, CHK1, BUD22, MOT3, RSC2, SSA3, TAF6, CDC14, ISW2, RSC3, SSA2, SUI3, SPT16,
RAP1, BDP1, CHD1, SPT5, YHP1, CAJ1, NET1, CBF2, MAG1, FPR3, SWR1, DBP8, HSP82, GCN5, CKB2, SUM1, SWI4, CKB1, SWI6, HTB1, ARP7, ARP4, TAF4, MCM4, MCM2,
SGD1, HOS3, RPB9, HTB2, APE1, GIS1, SSE1, HSP78, HAP2, RRT14, ADA2, UAF30, EAF3, RTT102, SSA1, MOT1, YDJ1, POR1, HIR2, SSE2, MCM10, HTA2, LHS1, TRA1, FPR4,
TAF12, HIR1, AZF1, SMC3, RRN9, CKA2, JJJ1, BDF1, STE7, ECM10, ORC3, MDJ1, SIR3, HLJ1, IOC2, GLC7, SIN3, ING2, BRF1, HHO1, TAF5, POB3, SSZ1, MCM5, YNG1,
SIS1, MCM6, RSC4, RSC58, RRN10, SAS3, TAF1, SET1, JID1, RSC30, SSQ1, SSB1, HIF1, RSC8, EPL1, HTZ1
